ChIP_JARID2_20075857
Homo sapiens, Harmonizome dataset ESCAPE Omics Signatures of Genes and Proteins for Stem Cells

Study: PMID:20075857
Set type: PubMedID
Association: gene-PubMedID associations by PubMedID of publication reporting gene signature
Measurement: association by data aggregation

Genes (1188):
FAM219B, LAD1, CALN1, RFTN1, MAP3K5, LMO4, CDKN1C, POLG, SLIT1, ADCY1, FOXD1, PCDHGB4, PPM1H, IKZF4, GSC2, GPR27, ASCL1, CIMAP1B, FOXA2, KCNC2, RASEF, TMEM229B, PDE3B, DIPK1C, LHFPL3,
PTPRU, RIPOR2, TMEM132D, WNT7B, CGAS, GDF6, NTF3, CDH11, TBX1, LRRC38, HOXA9, ADCY5, DMRTA2, SPOCK3, ALDH1A2, FAM217B, SOX3, CHRM3, SLC4A4, HDGFL3, KCNJ4, DRD5, BCL11A, KIF1A, CDH6,
SP9, PLCL1, KCNA3, UTS2R, GAD2, FLT1, RGS11, PTX3, ADM, SHC3, VASH2, TP73, IGDCC3, TACR2, SLC26A4, PRKCH, AK5, LRATD1, ZPBP2, EBF1, ZNF839, CPM, BARHL2, BSX, TMEM120B,
PLAT, WNT10A, ZBTB7C, OXTR, LRRC7, TBX4, ZHX2, AMN, PGR, TMEM132C, GFRA4, SCN4B, SOX11, HOXD12, FSTL4, CPEB1, HOPX, DNASE1, RIC8A, BUB3, PITPNM3, ADGRB2, PTGER4, NELL1, PDLIM2,
C11orf96, THBD, SKIDA1, LHX3, MIXL1, ZBTB16, SLIT2, NR2F1, NHLH2, PBX3, FZD1, GRIN3A, SMOC2, MYB, RNF217, SLC24A4, ASPNAT, HTR3A, ARHGAP10, SLC32A1, NOL4L, SOX30, DLL4, CDH8, NOG,
EGR4, PAX2, PAQR9, UNC5B, ST8SIA6, ADAMTS2, OTOP1, CYP26A1, TFAP2A, ADGRA2, CAMK2B, ARHGAP31, LHX8, MAP3K21, FGF3, RGMB, PAX8, PRKG2, CLDN10, MAPK15, PRDM16, TMEM52, HS3ST3A1, NRP2, PDGFRA,
VAX1, SP2, GADD45G, MAF, HMGN3, ZNF436, WNT2B, WNK2, SOX4, KLF14, ATP8B1, NHSL3, KCNC4, HOXC8, C2orf72, ZDHHC14, NES, HOXB8, HMX3, KCND3, NR4A3, RUNX1T1, DUSP8, TLX3, MAPK12,
CRYBG1, HS6ST2, FLRT2, SYPL2, IGFBP4, NEFL, HOXA6, HHIPL1, NKX2-3, FREM2, FZD2, KBTBD13, WNT7A, OLIG3, WNT5B, SLC41A2, TDRD6, ELFN1, EGR2, TLX1, SEMA7A, HOXD10, IRX2, SHE, EBF2,
DPYS, GFRA1, SLC6A17, PRRX1, KCTD12, KCNQ4, COL4A2, FRZB, TMEM114, NT5E, SLC6A2, PRTG, BMP10, PITX1, HOXC9, PLPPR5, FAM110D, SORCS3, NANS, SLC9A2, DPF3, POU3F2, GBX2, NEFM, SLC6A11,
GHR, TRAFD1, EFNA5, MMP15, SFRP5, NKX2-8, SLC39A8, ADRA2A, GPR88, DHH, LRATD2, PXDC1, PREP, ADRA1D, IGFBP5, ISM1, SEZ6L, FCRLB, LHFPL2, SOX21, FAM131B, ANKRD63, HOXA11, BMP3, CYGB,
TBXT, NFATC1, NLGN1, PDE10A, GPR25, LHX6, GRIN2C, FOXC1, PLXND1, FOXB2, EPHB1, PAX9, SGCB, FOXF1, KCTD1, SOX9, CBX4, LTBP2, METRNL, HAND1, BMP7, SPATA18, HRH3, CACNA2D3, ATPAF1,
KIF21A, GMEB2, GNAS-AS1, TWIST1, SOBP, LRIG3, VSIG8, PRPH, CADM3, ESX1, SERINC2, CCNO, NFIA, KIF26B, PROKR2, AMIGO1, HOXA5, LRAT, GRIN2A, ARSB, PRDM8, SLITRK3, MEIS1, SH3BP5L, IGF2-AS,
GHSR, SLCO3A1, DBX1, MEIS2, IRX3, ZMIZ1, FGF9, CHRM4, ITPRIPL2, VAV3, NHS, EMX1, LRFN2, KCNA6, CASZ1, GALNT3, GALR1, CDKN2A, VSX1, BCAN, NKD1, SOX10, LHX5, B4GALNT2, PAX7,
FOXC2, HOXC10, SMARCA2, SYNDIG1, FOXI3, FLT3, FGF12, PCDHAC2, RGS10, LRP3, ZSWIM6, FEZF2, COCH, ZIC2, HTR1A, IRX5, PKNOX2, PROX1, LRRC8C, MED9, B3GAT2, VAX2, CYP27B1, ADCY8, FLI1,
HOXB7, EFNA3, LYZL4, MSI1, NSG1, ATF3, HLX, ZNF703, LRRTM1, DRGX, HCN4, RASSF10, PAX1, PLBD1, HNF1B, SSTR1, WNT1, SRD5A2, HR, TGFBR3, NRG3, ADGRB1, TNXB, MUM1, PAPPA,
ABHD15, TENT5C, NPTXR, ABTB3, SPSB4, NPR3, GDF7, GALNT12, GFI1, HTR6, GSG1L, PAX3, CXCR4, KCNK6, HS3ST3B1, ALOXE3, NPR1, ANO1, ST8SIA2, PCDHAC1, FOXP2, FOXL2, DPP6, LBX1, SEMA4B,
IL15RA, KLHL40, HOXA11-AS, PCDH1, CA7, DLX5, MDGA1, SYT12, ISL2, CILP2, ARHGDIG, HOXB6, ARX, LRRFIP1, CDKN2D, FGF5, WNT6, SYT6, KIAA1549L, STK39, HOXA2, FBLL1, EIF1AX, ALKAL2, SHISA6,
MN1, PTPRS, DPP10, C3orf70, HOXB5, TMED7, GSX2, ZNF483, SAMD4A, EMX2OS, C1QTNF4, VSTM2B, NDUFC2, COMP, GPR50, LRG1, DRD4, RRAD, GABBR2, SFI1, CCR9, GRAMD1B, SELE, FGF8, KLHL29,
TMEM151B, CCN1, BCL11B, TEKT1, HIC1, PLK5, SMAD6, IER5, PIK3C2B, KISS1R, NIBAN3, SIM2, PCDHGB6, HOXD11, FGFR3, ADAMTS5, LHX1, LYPD1, ENTPD2, SSTR4, SKOR1, SLC33A2, INSL3, ZIC1, GABRA1,
HOXD8, TYMP, DUSP4, SHISAL1, GREM1, CACNB4, DOCK10, COLGALT2, EFCC1, TMEM74B, PROK2, ZNF423, ALX4, SIX1, SLC8A3, ALX3, RET, MYL7, SLC35D3, EGFR, MAML3, ATOH8, CDH4, PLEKHH2, DOC2B,
MDGA2, NPAS3, PIEZO2, ZAR1, TFAP2E, TINAGL1, CACNA1I, POU4F3, PLXNA4, CXCL12, TCF21, MED12L, NPPC, GALNT17, POU3F1, PODN, NTNG1, NKX3-2, CRABP1, RSPO1, PRDM12, PDIA2, NXPH3, NTNG2, RSRC1,
NKX2-5, DDN, DLX6-AS1, WNT16, ZNF536, NKX2-1, HMX1, CARD10, KCNA2, ZNF503, SEMA5B, PCDHGB7, MAFA, GRM7, ADAM12, MRC2, NR3C2, KRT1, AVPR1A, QRFPR, IRX4, SOD3, HOXB4, SERTAD4, FAM163A,
COL26A1, MAP2K7, MRTFB, FZD9, ADORA1, NGF, VSX2, CDX2, WNT9A, EPHA10, SHOX2, SCARF2, PDE3A, EN2, WNT5A, PAX5, LRRC26, HOXA4, TMEM121B, C2CD4D, ISLR2, IRF2, EOMES, SHC4, CHAT,
CBLN4, SUPV3L1, SLC6A20, TMEM229A, BARX1, CSF2RA, NOL4, PCDH17, PI16, BHLHA9, YAF2, CDH22, RBM24, IKZF1, TMEM163, DTX4, TP53I13, SYT2, GATA6, EMILIN3, P4HA2, GFRA2, FBXL8, GRID2IP, PPP1R16B,
NPBWR1, PHPT1, FBXL3, FZD8, ONECUT1, FOXD3, LHX9, SDK2, MZB1, AJAP1, SLC1A2, CYP46A1, CDK5R2, DUOX2, MTO1, IFNA13, NKX2-2, PRDM13, TRANK1, ADRA2C, FHDC1, SHH, CLDN3, RELN, COL2A1,
GRM6, UCN, DNAJA4, NKX6-1, FIBCD1, HOXC12, LHX4, HTRA1, PCDHGA8, TFAP2D, CACNB2, NCF2, EBF3, HTR5BP, ASTN2, KCNQ5, TRIO, OCLN, SP5, EPHA5, KCNA1, PCDHGA10, NTRK1, VOPP1, PHOX2B,
PPP1R3D, ADRB1, MECOM, LOX, DNAJC22, FOXE1, EYA4, ZEB2, MAB21L1, SEMA6A, BMP2, ETV4, SNTB1, ARHGEF26, TRHDE, SHISA3, PCDH10, GNG4, ADGRL3, RIPPLY2, DUSP26, ELFN2, PDE1B, CRHR1, FOXD2,
LMO2, GLIS3, FAM43B, PHLDB1, SPHK1, MSX2, FLNC, FST, BHLHE41, IKZF3, LAMB1, GATA3, DSP, GREB1L, KAZALD1, NECTIN1, WRAP73, PPL, BMI1, HMGA2, ANKRD33B, KIF26A, JUN, DIO3, FGF19,
NEUROD2, ONECUT3, TLX2, FOXD4, XYLB, SEZ6, FOXE3, FRAS1, ZFPM2, GPR3, LMX1B, MATN4, DLX3, FOXI2, DLX1, OSBPL6, MGLL, FKBP10, NWD2, PCDHGA11, ATXN1, TNFAIP2, PRELID3A, LRP6, APBA1,
KCNMB4, MFHAS1, GBF1, HOXC6, CBLN2, S1PR5, MYRIP, ITGA1, GALNT16, HRK, ST8SIA5, LTK, SAMD5, NKX2-6, DACH1, RAB11FIP4, SOX14, FJX1, NPAS2, DLX4, NPDC1, ABTB2, SOX1, CBLN1, EGLN3,
SLC30A3, GRM8, FRRS1L, VGLL2, TBX20, ESRRB, IRS1, RBPJL, CHST2, EVX1, GABRA2, TPM1, ADAMTS1, NKPD1, ERBB4, EEF1A2, PITX2, PRKAG2, FOXL1, ST6GALNAC5, RFX4, LIN7A, C1QL1, VWA2, RGS7BP,
NSUN4, PTGER3, NTRK3, CYP1B1, SHISA9, ATP1A3, ECE1, GLIS1, PDCD6, DMRT2, TBC1D30, SLC18A3, ALX1, PIANP, PLIN5, EPPIN, UNCX, FHOD1, AJM1, RREB1, TBR1, ELOVL3, PKDCC, SPON1, LINGO2,
OLIG1, NTN1, HOXA13, GPR156, NRP1, CCK, PPP2R2C, CNR1, ZBTB7B, MAB21L2, WNT11, SLC25A28, TBC1D1, SOX18, KCNK2, MPPED1, HPSE2, SLC9A5, PCSK5, NKX2-4, RTN4RL1, C11orf87, VSIR, FERMT1, NEUROG1,
FOXB1, NKX1-2, LIFR, RHOBTB1, CPSF1, ADRA2B, ECEL1, BHLHE23, KCNS3, PAX6, ZNRF4, HS3ST2, CTIF, SPOCK2, SSTR2, EN1, WNT3A, UBE2QL1, PRR18, CACNG4, ZNF467, CRLF1, FOXA1, IRF5, CXCL14,
SVEP1, SLC7A2, NPAS1, CDK14, AQP5, LHX2, CRACDL, HOXA10, MNX1, HOXA3, GORASP2, PCDH7, TRIL, TMEM178A, VIPR1, SNPH, SIX2, FUT4, TBX5, SPTBN2, TM6SF1, BCL2, NRN1, HAPLN2, DOK6,
CELF4, TMEM151A, PCDHGB3, DPH1, CD83, TMEM132E, GRID2, PCDHA11, GAD1, OVOL1, RUNX1, MEX3B, GDF15, RSPH9, KCNC1, KCNK12, C1QL3, CNIH3, PRRX2, HMX2, CTDSPL, SALL3, SOWAHA, DUOXA2, SIDT1,
IGF2, SOX8, CACNA1G, ST3GAL6, PTPRT, KCNK13, SFTPC, SIX3, TAL1, GSX1, FBN1, DLK1, HELT, CH25H, INSRR, FEZF1, SCN5A, SPEG, SSPOP, HOXA7, CCSER1, BNC1, VWC2, CPNE2, MSX1,
CHST8, TMEM59L, NTRK2, DSCAML1, KCNG3, GRWD1, HES7, MARK1, EIF4ENIF1, NGEF, R3HDM4, TCHH, ARHGAP6, COL14A1, CHST11, BMP6, GHRL, KLHDC8A, ATOH1, LRFN5, NR5A1, ARG2, NEURL1B, NR2E1, THSD7B,
SV2C, TFAP2B, PHOX2A, SIX6, DLGAP2, FGFR2, FARP1, TAFA2, CPT1C, HTR1B, LRRN2, ZIC4, RASGRF1, NOS1AP, DLX2, GATA2, FOXQ1, SUSD1, ZMIZ2, HTRA4, KCNS1, IRX1, SIAH2, CYP26B1, GRB10,
SLITRK5, CBX8, GPM6B, PARP8, ISL1, REPIN1, LRRC75B, DIO3OS, POU3F3, HOXD3, EGR3, EVX2, SOST, INSM2, CHST1, PTH1R, PPP1R3G, CD244, TMTC1, EPAS1, RAD23A, NHSL2, JAKMIP3, WNT10B, GNAL,
RAX, FAM181B, HSF4, NUCB1, KCNK9, BMP1, MAFB, AIRN, POU4F2, PRKCE, GRID1, SIM1, ASCL2, OPRD1, PLXNC1, ZBTB42, BEAN1, NBL1, TRADD, HOXB3, TWIST2, FBN2, NELL2, ITPKB, SEL1L3,
CSMD1, KL, NAGS, FLT4, PITX3, CRYZL1, ESS2, GATA5, LRCH4, TBX15, CCDC177, DGKI, ALDH1A3, IGSF21, ELOVL4, EVA1C, RGL3, KCTD8, HOXD13, NEUROG2, ENTREP2, MEIOC, COL19A1, NPTX1, SKOR2,
NALF1, RIMS1, PRSS12, NFE2, PRDM6, ZFHX4, PKP1, EPHA8, RPRML, SLC60A1, CLDN23, GBX1, GSC, HS3ST5, PPARG, CCND2, SOX17, CYP26C1, SGPP1, RARA, EMX2, HAPLN4, SCRT1, SLC25A21, FEV,
FOXF2, RTN4RL2, GCNT4, CDH13, IRX6, NXPH1, GPR83, CEBPA, MEOX2, SH3RF3, OTP, NFIX, SLC22A23, PLEKHG3, SP8, GPC6, AGRP, APBA2, CDC50B, OSR1, CD24, WNT4, PHF24, TRIM9, PRR7,
PPM1L, LEF1, BET1L, DMBX1, NDNF, PFDN4, CYP4F3, COL27A1, GP1BB, CORIN, FFAR4, WNT3, C1QL2, HOXB2, MEF2D, MYORG, NKX6-2, KCNK4, KCNJ3, WIF1, ATP6V0D1, C2CD4A, NR2F2, TFAP2C, WT1,
PTPRM, HSPA2, DMRT3, GNAS, HOXC11, TRIM67, CHST15, GAS1, FAM53B, ST3GAL1, FAT4, MAMDC4, HOXC5, SCAMP3, CD70, HOMER2, CYP24A1, TLCD4, CAVIN1, MCIDAS, TRPM2, HOXD1, TBX2, LMX1A, VWA5B2,
BHLHE22, NAALADL1, PTF1A, LHFPL6, PCDH8, PRKAR1B, HOXD9, PLPP4, PLEKHH3, ONECUT2, HIVEP2, MFSD2A, PLK2, PTPRE, SLCO5A1, TESC, MKX, EFHD1, DLL1, OLIG2, SEMA3F, BARX2, HLA-A, OSR2, COL4A1,
TMEM125, TULP1, RASD2, DLX6, GDNF, HAND2, OTX1, IHH, UBE2C, TBX18, INSM1, PCDHGA12, JPH1
